PMC5770158-elife-31706-supp3.xls-ISL1 Target regions-Nearest Gene 1 ISL1
Homo sapiens, Enrichr library Rummagene transcription factors

Study: PMC5770158
Set type: gene sets mined from supplementary tables of open-access papers
Resource: https://rummagene.com/

Genes (196):
FN1, EPN2, KCTD1, INHBA, WNT5A, POU5F1B, TARS1, FRMD4A, NOMO1, SEPTIN11, STXBP5, BMPER, ASTN1, POU5F1, CTSB, ITGB1, CFC1, PPP1R13B, JAG1, REV1, PTPN3, TBC1D5, ASAH2, LCLAT1, LTV1,
B3GALT2, NKX2-3, AKR1E2, KIF26B, PDCD4, SUGCT, NAV2, ZNF608, NR4A3, PTPRG, EXT2, ZNF32, PANK3, CROCC, FZD5, AGTPBP1, C8B, HACD4, RRM1, PODXL, KCNG1, JARID2, HOOK1, CXCR3, NDFIP2,
NOMO3, ENC1, NTPCR, RGS4, NTF3, SOX9, LYZL2, SLC30A10, PLA2G4A, MPPED2, CEP162, MAP3K15, FERMT1, MSX2, PBX1, CELF2, MYLK3, TBL1XR1, ATP11B, NPS, RIPOR2, ADGRL2, HMGA2, RPL30, GHITM,
LMO4, STK38L, CLDN20, UBE2V2, TENM2, DMRTB1, KCNMA1, GBE1, SLC16A7, MCF2L, MAML3, LARGE1, PKDCC, NARS2, EEA1, DCP2, CHAC2, AUTS2, RUNX1T1, MECOM, CTNNA2, FEZ2, STAC, LHFPL2, MEIS2,
DRD2, MEF2C, TXN, TP63, TNP1, CDC42EP4, SPRY2, CCDC141, LRRTM1, POPDC2, FLT1, KIAA0319, CTDSPL, TRAPPC8, LRGUK, ZHX2, CHRNB4, PRDM1, LYPD6, TBX2, NNT, SPATA16, SLC6A15, SEMA6A, ARHGAP42,
FZD7, SMAD3, NR2F1, MYL9, CTDP1, HIPK2, VAT1L, TMEM229A, MYO3A, SOX2, FAM184A, RBM19, NLGN4Y, BCKDHB, KLF4, GATB, MYO10, KHDRBS3, FBXW4, USP24, LMAN1, LRRFIP1, LYZL1, PTP4A3, POU5F2,
WRN, CFC1B, PITX1, ZMIZ1, TACC1, NOMO2, KCNV2, ELAPOR2, PCDH7, ELOVL4, RASL11B, TMEM117, NSUN6, LOXL4, TLE1, AKAP13, MID1IP1, RARB, MARCKS, CDKN1B, NAA38, ABTB2, RAB11A, NKX3-1, EXOSC10,
SLC15A1, POFUT3, FBXO11, RTN4R, ATP2B1, LINGO2, PAQR3, NABP1, ID2, NLGN4X, ALX1, SNX19, CACNG3, VAC14, LYPLAL1, ITGA1, APCDD1, UMPS, ZNF76, KCNIP4, DMRT1
